microRNA set: CCAT2
Species: Homo sapiens
Database: miEAA, NPInter mature

microRNAs (2):
hsa-miR-146a-3p, hsa-miR-23b-3p
